platelet storage pool deficiency
Homo sapiens, Rat Genome Database disease ontology annotations

Disorder characterized by a decrease or lack of platelet dense bodies in which the releasable pool of adenine nucleotides and 5HT are normally stored.

Identifier: DOID:2223
Synonyms: Acquired Storage Pool Disease; dense body defect; Familial Platelet Storage Pool Disease; platelet dense granule deficiency; Platelet granule deficiency disorder; platelet storage pool defect
Parent terms: is a blood platelet disease
Child terms with annotated genes: Hermansky-Pudlak syndrome (21)
Evidence codes: IAGP association of genotype and phenotype; ISS sequence or structural similarity

Genes annotated directly (3):
- HPS6 (HPS6 biogenesis of lysosomal organelles complex 2 subunit 3): IAGP from ClinVar PMID:19843503; IAGP from ClinVar PMID:25741868
- GFI1B (growth factor independent 1B transcriptional repressor): IAGP from ClinVar PMID:25741868
- RUNX1 (RUNX family transcription factor 1): IAGP from ClinVar PMID:25741868

Genes annotated directly: ISS from MouseDO (14):
AP3B1 AP3D1 BLOC1S5 BLOC1S6 DOCK7 DTNBP1 HPS1 HPS3 HPS4 HPS5 LYST RAB27A RAB27B SLC7A11

Further genes annotated to more specific terms (9):
VPS33A BLOC1S3 BLOC1S4 CXCR4 KXD1 RAB38 RABGGTA ETV6 CCL5
